Variola virus epidermal growth factor-like protein (EGF-like protein) (gene: D1L)
Homo sapiens, Enrichr library Virus-Host PPI P-HIPSTer 2020

Set type: human proteins that interact, or are predicted to interact, with a virus or viral protein
Resource: http://phipster.org/

Genes (34):
STAT3 EVL UBC HSPA5 LILRB2 EZR DAAM1 FASLG FN1 EGFR SRC DVL1 MEX3C ERBB2 EP300 ARHGEF11 WASF1 CD8A FBXO11 DIAPH1 PFAS ENAH SRPK2 VARS1 ERBB4
BAG3 PDE4D UBD FMNL1 SQSTM1 GRB2 KDM6B STAT1 DIDO1
